isopentenyl diphosphate biosynthetic process
Dictyostelium discoideum, Gene Ontology annotations

The chemical reactions and pathways resulting in the formation of isopentenyl diphosphate, an isomer of dimethylallyl diphosphate and the key precursor of all isoprenoids.

Identifier: GO:0009240
Synonyms: IPP biosynthesis; IPP biosynthetic process; isopentenyl diphosphate anabolism; isopentenyl diphosphate biosynthesis; isopentenyl diphosphate formation; isopentenyl diphosphate synthesis
Parent terms: is a phospholipid biosynthetic process; is a isopentenyl diphosphate metabolic process; part of isoprenoid biosynthetic process
Child terms with annotated genes: isopentenyl diphosphate biosynthetic process, mevalonate pathway (3)
Aspect: biological process
Evidence codes: IBA biological aspect of ancestor

Genes annotated directly (2):
- DDB_G0269784 (hypothetical protein): involved in, IBA
- ipi (IDP isomerase): involved in, IBA

Further genes annotated to more specific terms (3):
DDB_G0292666 mvd mvk
